Organism: Mus musculus
Source: MSigDB 2026.2.Mm, Mammalian Phenotype Ontology

Members (7):
Ttll1, Traf4, Edaradd, Dsg3, Dnai1, Efemp2, Chrne

Gene list: MP_ABNORMAL_RESPIRATORY_SOUNDS
any anomaly in the noises heard over any part of the respiratory tract
Exact source: MP:0001950
